# gadd45alpha

Organism: Homo sapiens
Source: Harmonizome dataset GeneRIF Biological Term Annotations
Set type: biological term
Association: gene-biological term associations from literature-supported statements describing functions of genes
Measurement: association by literature curation

Genes (16):
APEX1, ATR, AURKA, BAX, CDKN1A, COMT, DNMT1, FAM32A, GADD45A, GADD45G, HES1, IL24, JUN, PCNA, STAT1, TP53
